Factor: ZSCAN22 (zinc finger and SCAN domain containing 22)
Organism: Homo sapiens
Source: GTRD 20.06 (part 5 of 5)
Method: at least one ChIP-seq meta-cluster of the factor in the promoter, -1000 to +100 bp from the transcription start site

Bound genes, continued:
SLC16A7, SLC16A9, SLC17A5, SLC17A7, SLC18A3, SLC18B1, SLC19A2, SLC1A2, SLC1A2-AS2, SLC1A4, SLC1A5, SLC20A1, SLC20A2, SLC22A15, SLC22A23, SLC22A5, SLC22A7, SLC24A1, SLC25A1, SLC25A11, SLC25A12, SLC25A14, SLC25A15, SLC25A16, SLC25A19,
SLC25A20, SLC25A21, SLC25A23, SLC25A24, SLC25A25, SLC25A26, SLC25A27, SLC25A28, SLC25A29, SLC25A3, SLC25A32, SLC25A33, SLC25A35, SLC25A36, SLC25A37, SLC25A38, SLC25A39, SLC25A4, SLC25A40, SLC25A42, SLC25A44, SLC25A48, SLC25A5, SLC25A5-AS1, SLC25A51,
SLC25A53, SLC26A11, SLC26A2, SLC26A5, SLC26A6, SLC27A1, SLC27A5, SLC27A6, SLC28A2-AS1, SLC29A1, SLC29A2, SLC2A1, SLC2A1-DT, SLC2A11, SLC2A12, SLC2A13, SLC2A4, SLC2A4RG, SLC2A8, SLC2A9, SLC30A1, SLC30A10, SLC30A3, SLC30A5, SLC30A6,
SLC30A6-DT, SLC30A9, SLC31A1, SLC31A2, SLC33A1, SLC33A2, SLC35A1, SLC35A2, SLC35A3, SLC35A4, SLC35A5, SLC35B1, SLC35B2, SLC35B3, SLC35B4, SLC35C1, SLC35D1, SLC35D3, SLC35E1, SLC35E2B, SLC35E3, SLC35E4, SLC35F1, SLC35F2, SLC35F3,
SLC35F5, SLC35G1, SLC35G2, SLC36A1, SLC36A3, SLC36A4, SLC37A2, SLC37A3, SLC37A4, SLC38A1, SLC38A10, SLC38A11, SLC38A12, SLC38A2, SLC38A2-AS1, SLC38A4-AS1, SLC38A5, SLC38A8, SLC38A9, SLC39A1, SLC39A11, SLC39A13, SLC39A14, SLC39A2, SLC39A3,
SLC39A4, SLC39A6, SLC39A7, SLC39A8, SLC39A9, SLC3A2, SLC40A1, SLC41A1, SLC41A2, SLC41A3, SLC41A3-AS1, SLC43A1, SLC44A1, SLC45A4, SLC46A1, SLC46A3, SLC47A1, SLC49A4, SLC4A11, SLC4A1AP, SLC4A2, SLC4A7, SLC4A8, SLC4A8-AS1, SLC4A9,
SLC50A1, SLC5A3, SLC5A4-AS1, SLC5A5, SLC60A1, SLC60A2P1, SLC61A1, SLC66A1, SLC68A1, SLC6A1, SLC6A15, SLC6A17, SLC6A3, SLC6A6, SLC6A9, SLC71A1, SLC71A2, SLC71A3P, SLC7A6, SLC7A6OS, SLC7A8, SLC8A2, SLC8A3, SLC8B1, SLC9A1,
SLC9A2, SLC9A3-OT1, SLC9A5, SLC9A6, SLC9A7P1, SLC9A8, SLC9A9, SLC9B1, SLC9D1, SLCO3A1, SLCO4A1, SLCO4C1, SLCO5A1, SLF2, SLFN11, SLFN13, SLFN5, SLIRP, SLIT1, SLIT3, SLK, SLTM, SLU7, SLX9, SMAD1,
SMAD2, SMAD3, SMAD4, SMAD5, SMAD6, SMAD7, SMAP1, SMAP2, SMARCA2, SMARCA4, SMARCA5, SMARCAL1, SMARCC1, SMARCC2, SMARCD1, SMARCD2, SMC1A, SMC2, SMC3, SMCHD1, SMCO4, SMCR8, SMDT1, SMG1, SMG1P1,
SMG1P3, SMG1P5, SMG5, SMG6, SMG7, SMG7-AS1, SMG8, SMG9, SMIM10L1, SMIM10L2A, SMIM10L2B, SMIM12, SMIM13, SMIM14, SMIM14-DT, SMIM15, SMIM19, SMIM2-AS1, SMIM20, SMIM24, SMIM26, SMIM29, SMIM29-AS1, SMIM30, SMIM7,
SMKR1, SMNDC1, SMOX, SMPD2, SMPD3, SMPD4, SMPDL3B, SMS, SMTN, SMU1, SMUG1, SMURF1, SMURF2, SMYD5, SNAI2, SNAI3-AS1, SNAP23, SNAP25, SNAP29, SNAP47, SNAP91, SNAPC1, SNAPC2, SNAPC3, SNAPC4,
SNAPC5, SNAPIN, SNCA, SNCAIP, SNCB, SNED1, SNF8, SNHG1, SNHG10, SNHG11, SNHG12, SNHG15, SNHG16, SNHG17, SNHG19, SNHG20, SNHG21, SNHG25, SNHG29, SNHG32, SNHG33, SNHG5, SNHG7, SNHG8, SNORA13,
SNORA14B, SNORA16A, SNORA21, SNORA24, SNORA26, SNORA48, SNORA50C, SNORA9, SNORD101, SNORD104, SNORD118, SNORD124, SNORD12C, SNORD13, SNORD15A, SNORD25, SNORD26, SNORD27, SNORD42B, SNORD43, SNORD46, SNORD48, SNORD54, SNORD55, SNORD59A,
SNORD60, SNORD84, SNRK, SNRNP200, SNRNP25, SNRNP40, SNRNP48, SNRNP70, SNRPA, SNRPA1, SNRPA1-DT, SNRPB, SNRPB2, SNRPC, SNRPD1, SNRPD2, SNRPD3, SNRPE, SNRPF, SNRPF-DT, SNRPG, SNTA1, SNTB1, SNTB2, SNU13,
SNUPN, SNW1, SNX1, SNX10, SNX10-AS1, SNX11, SNX12, SNX15, SNX16, SNX17, SNX18, SNX21, SNX24, SNX27, SNX29, SNX3, SNX30, SNX30-DT, SNX4, SNX5, SNX7, SNX8, SNX9, SOAT1, SOBP,
SOCS2, SOCS2-AS1, SOCS3, SOCS3-DT, SOCS4, SOCS5, SOCS7, SOD1, SOD2, SON, SORBS1, SORBS3, SORD, SORT1, SOS1, SOWAHB, SOWAHC, SOX13, SOX14, SOX2-OT, SOX5, SOX6, SOX7, SOX8, SOX9,
SOX9-AS1, SP1, SP110, SP2, SP3, SP4, SP5, SP6, SP7, SPA17, SPACA5, SPAG1, SPAG16, SPAG17, SPAG4, SPAG5, SPAG7, SPAG8, SPAG9, SPANXB1, SPARC, SPART, SPART-AS1, SPAST, SPATA1,
SPATA17, SPATA2, SPATA20, SPATA24, SPATA31G1, SPATA4, SPATS2, SPATS2L, SPC24, SPC25, SPCS1, SPCS2, SPECC1, SPECC1-DT, SPEF2, SPEG, SPEN, SPESP1, SPG21, SPHK1, SPHK2, SPICE1, SPIDR, SPIN2B, SPIN3,
SPINDOC, SPINK13, SPINK2, SPINK4, SPINK5, SPINT2, SPIRE1, SPMIP8, SPNS1, SPOCD1, SPOCK1, SPOCK3, SPOP, SPOPL, SPOUT1, SPP1, SPPL2B, SPPL3, SPRED1, SPRED2, SPRED3, SPRING1, SPRTN, SPRY1, SPRY2,
SPRY4, SPRYD3, SPRYD4, SPRYD7, SPSB3, SPSB4, SPTAN1, SPTB, SPTBN1, SPTBN4, SPTLC1, SPTLC2, SPTY2D1, SPX, SQLE, SQLE-DT, SQOR, SQSTM1, SRA1, SRBD1, SRC, SRCAP, SRCIN1, SREBF2, SREK1IP1,
SRF, SRFBP1, SRGAP2, SRGAP2B, SRGAP2C, SRGAP3, SRM, SRP14, SRP14-DT, SRP19, SRP54, SRP68, SRP72, SRP9, SRPK1, SRPK2, SRPRB, SRR, SRRD, SRRM1, SRRM2, SRRM2-AS1, SRRM3, SRRT, SRSF1,
SRSF10, SRSF11, SRSF2, SRSF3, SRSF4, SRSF5, SRSF6, SRSF7, SRSF8, SRSF9, SS18, SS18L1, SS18L2, SSBP1, SSBP3, SSBP4, SSC4D, SSH2, SSNA1, SSR1, SSR2, SSR3, SSR4, SSRP1, SSU72,
SSU72-AS1, SSX2IP, ST13, ST20-MTHFS, ST3GAL1, ST3GAL2, ST3GAL3, ST3GAL5, ST3GAL6, ST6GAL1, ST6GALNAC2, ST6GALNAC5, ST6GALNAC6-1, ST7-AS1, ST7-OT4, ST7L, ST8SIA4, STAC2, STAG2, STAG3, STAG3L3, STAG3L4, STAM, STAM-DT, STAM2,
STAMBP, STAMBPL1, STAP2, STARD10, STARD3, STARD3NL, STARD4, STARD5, STARD6, STARD7, STARD9, STAT2, STAT3, STAT4, STAT6, STAU1, STAU2, STC2, STEAP1, STEAP2, STEAP2-AS1, STEEP1, STIL, STIM2, STIM2-AS1,
STIMATE, STIMATE-MUSTN1, STING1, STIP1, STK10, STK11, STK11IP, STK16, STK17A, STK25, STK26, STK3, STK32A, STK32B, STK32C, STK35, STK36, STK38L, STK40, STKLD1, STMN1, STMN3, STMN4, STMND1, STMP1,
STN1, STOM, STOML1, STOML2, STOX1, STOX2, STPG1, STRADA, STRC, STRIP1, STRN, STRN3, STT3A, STT3A-AS1, STT3B, STUM, STX10, STX16, STX16-NPEPL1, STX18, STX18-AS1, STX1A, STX1B, STX3, STX4,
STX5, STX5-DT, STX6, STX7, STX8, STXBP1, STXBP3, STXBP4, STXBP5, STXBP5-AS1, STXBP5L, STYK1, STYX, STYXL1, SUB1, SUCLG1, SUCLG2, SUCLG2-DT, SUFU, SUGCT, SUGP1, SUGP2, SUGT1, SUGT1-DT, SUGT1P1,
SUGT1P3, SUGT1P4-STRA6LP, SUGT1P4-STRA6LP-CCDC180, SULF1, SULF2, SULT2B1, SULT4A1, SULT6B1, SUMF2, SUMO2, SUMO4, SUN1, SUOX, SUPT16H, SUPT3H, SUPT4H1, SUPT5H, SUPT6H, SUPT7L, SUPV3L1, SURF1, SURF2, SURF4, SUSD4, SUSD5,
SUV39H1, SUV39H2, SUZ12, SV2B, SV2C, SVBP, SVIL, SVIP, SVOP, SWSAP1, SWT1, SYBU, SYCE1L, SYCE2, SYCE3, SYCP2, SYCP2L, SYDE2, SYF2, SYMPK, SYN2, SYNCRIP, SYNDIG1, SYNE1, SYNE1-AS1,
SYNE3-AS1, SYNGAP1, SYNGR2, SYNJ1, SYNJ2, SYNM, SYNPO, SYNPO2, SYNRG, SYP, SYPL1, SYPL2, SYS1, SYS1-DBNDD2, SYT1, SYT11, SYT12, SYT14, SYT17, SYT2, SYT3, SYT4, SYT5, SYT7, SYTL1,
SYTL2, SYVN1, SZRD1, SZT2, TAB1, TAB2, TAB3, TAC1, TACC1, TACC2, TACC3, TACO1, TACR1, TADA1, TADA2B, TADA3, TAF1, TAF10, TAF11, TAF12, TAF13, TAF15, TAF1A, TAF1A-AS1, TAF1B,
TAF1C, TAF1D, TAF2, TAF3, TAF4, TAF4B, TAF5, TAF5L, TAF6, TAF6L, TAF7, TAF8, TAF9, TAF9B, TAFA2, TAFAZZIN, TAGAP-AS1, TALDO1, TAMALIN, TAMM41, TANC1, TANGO2, TAOK1, TAOK2, TAOK3,
TAP1, TAP2, TAPBP, TAPT1, TAPT1-AS1, TARBP2, TARS1, TARS2, TAS1R1, TASOR2, TAT-AS1, TATDN1, TATDN2, TATDN3, TAX1BP1-AS1, TAX1BP3, TBC1D1, TBC1D10A, TBC1D10B, TBC1D12, TBC1D13, TBC1D14, TBC1D15, TBC1D16, TBC1D17,
TBC1D19, TBC1D2, TBC1D20, TBC1D22A, TBC1D22B, TBC1D23, TBC1D2B, TBC1D30, TBC1D32, TBC1D4, TBC1D5, TBC1D8, TBC1D8-AS1, TBC1D8B, TBC1D9B, TBCA, TBCB, TBCC, TBCCD1, TBCD, TBCEL, TBCK, TBKBP1, TBL1XR1, TBL3,
TBP, TBPL1, TBX1, TBX18, TBX20, TBX3, TBX6, TC2N, TCAF1, TCAIM, TCAP, TCEA1, TCEA2, TCEAL1, TCEAL9, TCEANC, TCEANC2, TCERG1, TCF12, TCF19, TCF24, TCF25, TCF3, TCF4, TCF7,
TCF7L2, TCN2, TCOF1, TCP1, TCP11L1, TCP11L2, TCTA, TCTN1, TCTN2, TCTN3, TDG, TDP1, TDP2, TDRD3, TDRKH, TDRKH-AS1, TEAD2, TEAD4, TEC, TECPR1, TECPR2, TEDC1, TEDC2, TEF, TEFM,
TEKT3, TELO2, TEN1, TEN1-CDK3, TENM3, TENM4, TENT2, TENT4A, TENT4B, TENT5B, TENT5C, TENT5C-DT, TEPSIN, TERF2, TES, TESC, TESK2, TESMIN, TET3, TEX14, TEX19, TEX2, TEX26-AS1, TEX261, TEX38,
TEX9, TFAP2A, TFAP2C, TFAP4, TFB1M, TFB2M, TFCP2, TFDP1, TFDP2, TFE3, TFEB, TFIP11, TFIP11-DT, TFPI2, TFPT, TFRC, TGDS, TGFA, TGFB1, TGFB1I1, TGFB2, TGFBR1, TGFBR3L, TGIF1, TGIF2,
TGM2, TGOLN2, TGS1, THADA, THAP1, THAP10, THAP12, THAP2, THAP3, THAP4, THAP5, THAP6, THAP7, THAP7-AS1, THAP8, THBS3, THBS3-AS1, THBS4, THEM4, THEMIS2, THG1L, THNSL1, THOC1, THOC2, THOC3,
THOC5, THOP1, THRAP3, THSD4, THSD7A, THTPA, THUMPD1, THUMPD3, THUMPD3-AS1, THYN1, TIA1, TIAL1, TIAM1, TIAM1-AS1, TICRR, TIE1, TIFA, TIGAR, TIGD1, TIGD3, TIGD4, TIGD6, TIGD7, TIMCC, TIMM10,
TIMM10B, TIMM13, TIMM17A, TIMM17B, TIMM21, TIMM22, TIMM23, TIMM23B, TIMM29, TIMM44, TIMM50, TIMM8A, TIMM8B, TIMM9, TIMMDC1, TIMP1, TIMP3, TINAGL1, TIPARP, TIPE1, TIPIN, TIRAP, TJAP1, TJP1, TJP3,
TK1, TKFC, TLCD1, TLCD3B, TLCD5, TLE1, TLE1-DT, TLE2, TLE3, TLE4, TLE5, TLE6, TLK1, TLK2, TLL2, TLN1, TLN2, TLR5, TLX1, TLX3, TM2D1, TM2D2, TM2D3, TM4SF19-AS1, TM6SF1,
TM7SF2, TM7SF3, TM9SF1, TM9SF2, TM9SF3, TMA16, TMA7, TMBIM1, TMBIM4, TMBIM6, TMC4, TMC7, TMCC2, TMCO1, TMCO6, TMED1, TMED10, TMED2, TMED3, TMED4, TMED5, TMED7, TMED7-TICAM2, TMED8, TMED9,
TMEFF2, TMEM100, TMEM101, TMEM102, TMEM106C, TMEM107, TMEM108, TMEM109-DT, TMEM11, TMEM11-DT, TMEM115, TMEM116, TMEM117, TMEM120A, TMEM121B, TMEM126A, TMEM127, TMEM128, TMEM129, TMEM131, TMEM132A, TMEM132B, TMEM134, TMEM138, TMEM141,
TMEM145, TMEM147, TMEM147-AS1, TMEM14A, TMEM14B, TMEM14B-DT, TMEM14C, TMEM150B, TMEM150C, TMEM154, TMEM160, TMEM161A, TMEM161B, TMEM161B-DT, TMEM163, TMEM164, TMEM167A, TMEM167B, TMEM167B-DT, TMEM168, TMEM170A, TMEM170B, TMEM175, TMEM177, TMEM178B,
TMEM179, TMEM18, TMEM18-DT, TMEM181, TMEM183A, TMEM184A, TMEM184B-AS1, TMEM184C, TMEM185A, TMEM186, TMEM187, TMEM191A, TMEM191C, TMEM192, TMEM196, TMEM198, TMEM198B, TMEM200B, TMEM200C, TMEM203, TMEM205, TMEM208, TMEM209, TMEM214, TMEM216,
TMEM217, TMEM219, TMEM222, TMEM223, TMEM229B, TMEM231, TMEM242, TMEM243, TMEM245, TMEM246-AS1, TMEM248, TMEM25, TMEM250, TMEM254, TMEM255A, TMEM255B, TMEM256, TMEM259, TMEM26, TMEM260, TMEM263, TMEM263-DT, TMEM266, TMEM267, TMEM274P,
TMEM30A-DT, TMEM33, TMEM35B, TMEM38A, TMEM39A, TMEM39B, TMEM41A, TMEM41B, TMEM42, TMEM43, TMEM44, TMEM45A, TMEM50A, TMEM50B, TMEM51, TMEM51-AS1, TMEM52, TMEM53, TMEM59, TMEM59L, TMEM62, TMEM63A, TMEM63B, TMEM63C, TMEM65,
TMEM67, TMEM68, TMEM69, TMEM70, TMEM72-AS1, TMEM74, TMEM74B, TMEM79, TMEM86A, TMEM87A, TMEM87B, TMEM8B, TMEM9, TMEM91, TMEM92, TMEM94, TMEM97, TMEM9B, TMPO, TMPO-AS1, TMPOP2, TMPPE, TMSB15B, TMSB4X, TMSB4XP4,
TMT1A, TMT1B, TMTC1, TMTC2, TMTC3, TMTC4, TMX1, TMX3, TMX4, TNC, TNFAIP1, TNFAIP8, TNFRSF10B-AS1, TNFRSF10D, TNFRSF1A, TNFRSF21, TNIK, TNIP1, TNIP2, TNK1, TNK2, TNKS, TNKS2, TNKS2-DT, TNNC2,
TNNI3, TNNT1, TNPO1, TNPO2, TNPO3, TNRC18, TNRC6A, TNRC6B, TNS1, TNS2, TNS2-AS1, TOB1, TOB2, TOGARAM1, TOLLIP-DT, TOM1, TOM1L1, TOM1L2, TOMM20, TOMM22, TOMM34, TOMM40, TOMM40L, TOMM5, TOMM6,
TOMM7, TOMM70, TONSL, TOP1, TOP1MT, TOP2A, TOP2B, TOP3A, TOP3B, TOP6BL, TOPBP1, TOPORS, TOR1A, TOR1AIP1, TOR1AIP2, TOR1B, TOR2A, TOR3A, TOX4, TP53, TP53BP1, TP53BP2, TP53I11, TP53I13, TP53INP2,
TP53TG1, TP73, TPBG, TPBGL, TPCN1, TPD52, TPD52L1, TPGS1, TPGS2, TPI1, TPI1P2, TPK1, TPM1, TPM3, TPM4, TPMT, TPP2, TPRA1, TPRG1L, TPRKB, TPRN, TPST1, TPT1, TPX2, TRA2A,
TRA2B, TRABD, TRABD-AS1, TRABD2B, TRADD, TRAF1, TRAF2, TRAF3, TRAF3IP2, TRAF3IP2-AS1, TRAF3IP3, TRAF6, TRAF7, TRAFD1, TRAIP, TRAK1, TRAM1, TRAM1L1, TRAM2, TRAM2-AS1, TRAPPC1, TRAPPC10, TRAPPC11, TRAPPC13, TRAPPC14,
TRAPPC2B, TRAPPC2L, TRAPPC3, TRAPPC4, TRAPPC6B, TRAPPC8, TRAPPC9, TRAV5, TRCR1, TRDMT1, TRERF1, TRGV5P, TRGV7, TRGV9, TRIAP1, TRIB1, TRIB2, TRIB3, TRIDDENT, TRIM11, TRIM13, TRIM16, TRIM16L, TRIM2, TRIM21,
TRIM23, TRIM25, TRIM26, TRIM27, TRIM29, TRIM3, TRIM32, TRIM33, TRIM35, TRIM36, TRIM37, TRIM39, TRIM4, TRIM41, TRIM45, TRIM46, TRIM47, TRIM52, TRIM54, TRIM56, TRIM59, TRIM65, TRIM67, TRIM69, TRIM8,
TRIM9, TRIO, TRIOBP, TRIP10, TRIP11, TRIP12, TRIP13, TRIP4, TRIP6, TRIQK, TRIR, TRIT1, TRMT1, TRMT10A, TRMT10C, TRMT11, TRMT112, TRMT13, TRMT1L, TRMT2A, TRMT2B, TRMT6, TRMT61B, TRMU, TRNT1,
TROAP, TRPA1, TRPC4AP, TRPM3, TRPM4, TRPT1, TRPV2, TRUB1, TRUB2, TSACC, TSC1, TSC2, TSC22D1, TSC22D1-AS1, TSC22D2, TSC22D3, TSC22D4, TSEN15, TSEN2, TSEN34, TSEN54, TSFM, TSHZ2, TSHZ3, TSKU,
TSKU-AS1, TSLIG1, TSLIG2, TSLIG3B, TSLIG3C, TSLP, TSNAX, TSNAX-DISC1, TSNAX-DT, TSPAN1, TSPAN10, TSPAN11, TSPAN12, TSPAN13, TSPAN15, TSPAN17, TSPAN19, TSPAN3, TSPAN31, TSPAN33, TSPAN5, TSPAN9, TSPO, TSPY26P, TSPYL2,
TSPYL4, TSR1, TSR2, TSR3, TSSC4, TSSK3, TSSK6, TST, TSTD2, TTBK1, TTC1, TTC13, TTC16, TTC17, TTC19, TTC21A, TTC21B, TTC23, TTC23L, TTC23L-AS1, TTC27, TTC28, TTC28-AS1, TTC3, TTC31,
TTC32, TTC33, TTC36-AS1, TTC38, TTC39A, TTC4, TTC5, TTC7A, TTC8, TTC9, TTC9-DT, TTC9C, TTF1, TTF2, TTI1, TTI2, TTK, TTL, TTLL11, TTLL12, TTLL13, TTLL5, TTLL6, TTYH1, TTYH2,
TTYH3, TUBA1A, TUBA1B, TUBA1C, TUBA3FP, TUBA4A, TUBB, TUBB2A, TUBB3, TUBB4A, TUBB4B, TUBD1, TUBE1, TUBG1, TUBGCP2, TUBGCP3, TUBGCP5, TUBGCP6, TUFM, TUFT1, TULP3, TULP4, TUSC1, TUSC2, TUSC3,
TUT4, TUT7, TVP23B, TVP23C, TVP23C-CDRT4, TWIST1, TWIST2, TWNK, TWSG1, TWSG1-DT, TXLNA, TXLNB, TXLNG, TXN, TXN2, TXNDC11, TXNDC12, TXNDC15, TXNDC16, TXNDC17, TXNDC9, TXNIP, TXNL1, TXNL4A, TXNL4B,
TXNRD1, TXNRD2, TYK2, TYRO3, TYSND1, TYW1, TYW1B, TYW2, TYW3, TYW5, TZMP1, U2AF1, U2AF1L4, U2SURP, U2SURP-AS1, U47924.2, UACA, UAP1, UAP1L1, UBA1, UBA2, UBA5, UBA52, UBAC1, UBAC2,
UBAC2-AS1, UBALD1, UBALD2, UBAP1, UBAP1L, UBAP2, UBAP2L, UBB, UBC, UBE2A, UBE2B, UBE2D2, UBE2D3, UBE2E1, UBE2E2-DT, UBE2F, UBE2F-SCLY, UBE2G2, UBE2H, UBE2J1, UBE2J2, UBE2K, UBE2L3, UBE2L5, UBE2L6,
UBE2M, UBE2N, UBE2O, UBE2Q1, UBE2Q2, UBE2Q2P1, UBE2Q2P13, UBE2R2, UBE2S, UBE2T, UBE2V1, UBE2W, UBE2Z, UBE3B, UBE3C, UBE3D, UBE4A, UBE4B, UBFD1, UBIAD1, UBL3, UBL4A, UBL5, UBL7, UBL7-DT,
UBN1, UBN2, UBOX5, UBP1, UBQLN1-AS1, UBQLN2, UBQLN4, UBR1, UBR2, UBR4, UBR5, UBR7, UBTD1, UBTF, UBXN11, UBXN2A, UBXN2B, UBXN4, UBXN6, UCHL1, UCHL1-DT, UCHL3, UCHL5, UCK1, UCKL1,
UCP2, UFC1, UFD1, UFD1-AS1, UGDH, UGDH-AS1, UGGT1, UGP2, UGT3A2, UGT8, UHMK1, UHRF1, UHRF2, UIMC1, ULBP1, ULBP3, ULK2, ULK3, ULK4, UNC119, UNC119B, UNC13B, UNC13D, UNC45A, UNC5B,
UNC5C, UNC79, UNC93B1, UNG, UNK, UNKL, UNKL-AS1, UPF1, UPF2, UPF3A, UPP2, UPRT, UQCC1, UQCC2, UQCC3, UQCC4, UQCC5, UQCC6, UQCR10, UQCR11, UQCRB, UQCRC1, UQCRC2, UQCRFS1-DT, UQCRH,
UQCRHL, UQCRQ, URB1, URB2, URI1, URM1, UROD, UROS, USE1, USF1, USF3, USHBP1, USO1, USP10, USP11, USP12, USP14, USP15, USP16, USP18, USP19, USP20, USP21, USP22, USP24,
USP25, USP27X, USP27X-DT, USP28, USP3, USP3-AS1, USP30, USP31, USP32, USP33, USP34, USP34-DT, USP35, USP36, USP37, USP38, USP38-DT, USP39, USP4, USP40, USP42, USP44, USP45, USP46, USP46-DT,
USP47, USP48, USP49, USP5, USP51, USP53, USP54, USP6NL, USP7, USP8, USP9X, USPL1, UST, UTP11, UTP14A, UTP18, UTP23, UTP25, UTP3, UTP4, UTP6, UTRN, UVRAG, UVSSA, UXS1,
UXT, VAC14, VAMP1, VAMP2, VAMP4, VAMP8, VANGL1, VANGL2, VAPA, VAPB, VARS1, VARS2, VASH1, VASH2, VASP, VAT1, VAT1L, VAV1, VAV3, VAX2, VCAN, VCF1, VCL, VCP, VCPIP1,
VCPKMT, VDAC1, VDAC2, VDR, VEGFA, VEZF1, VGF, VGLL2, VGLL4, VILL, VIM, VIPAS39, VIRMA, VIRMA-DT, VKORC1, VKORC1L1, VLDLR, VLDLR-AS1, VMA12, VMA22, VMAC, VMP1, VPS11, VPS13A, VPS13B-DT,
VPS13C, VPS13D, VPS16, VPS18, VPS25, VPS26A, VPS26C, VPS28, VPS29, VPS33A, VPS33B, VPS33B-DT, VPS36, VPS37A, VPS37B, VPS37C, VPS37D, VPS39, VPS41, VPS4A, VPS4B, VPS50, VPS51, VPS52, VPS53,
VPS72, VPS8, VPS9D1, VRK1, VRK3, VRTN, VSIG1, VSTM2B, VSTM2L, VTA1, VTI1A, VTN, VTRNA1-1, VTRNA1-2, VWA1, VWA2, VWA3B, VWA5B2, VWA7, VWA8, VWA8-AS1, WAC, WAPL, WAPL-DT, WARS1,
WARS2-AS1, WAS, WASF1, WASF3, WASHC2A, WASHC2C, WASHC2FP, WASHC3, WASHC4, WASHC5, WASL, WASL-DT, WBP1, WBP2, WDCP, WDFY1, WDFY2, WDFY3, WDFY3-AS2, WDHD1, WDPCP, WDR1, WDR11, WDR11-DT, WDR12,
WDR13, WDR17, WDR18, WDR19, WDR20, WDR24, WDR25, WDR26, WDR27, WDR3, WDR31, WDR35, WDR35-DT, WDR36, WDR37, WDR4, WDR41, WDR43, WDR45, WDR45B, WDR46, WDR47, WDR48, WDR53, WDR54,
WDR59, WDR62, WDR7, WDR70, WDR72, WDR74, WDR75, WDR77, WDR81, WDR82, WDR83, WDR83OS, WDR87, WDR90, WDR91, WDSUB1, WDTC1, WEE1, WEE2-AS1, WFDC10A, WFDC3, WHAMM, WHR1, WHSC1L2P, WIF1,
WIPF2, WIPF3, WIPI1, WIPI2, WIZ, WLS, WNT10B, WNT2B, WNT5A, WNT5A-AS1, WNT7A, WNT8B, WNT9B, WRAP53, WRAP73, WRN, WRNIP1, WSB2, WSCD1, WSCD2, WTAP, WTIP, WWC1, WWC2, WWC2-AS2,
WWOX, WWP1, WWP2, WWTR1, WWTR1-AS1, XAB2, XBP1, XKR4, XKR6, XKR9, XKRX, XNDC1N, XPA, XPC, XPNPEP2, XPNPEP3, XPO1, XPO4, XPO5, XPO7, XRCC1, XRCC3, XRCC4, XRCC5, XRCC6,
XRN1, XRN2, XRRA1, XTBD1, XXYLT1, XXYLT1-AS2, YAF2, YAP1, YAP1-DT, YARS1, YARS2, YBEY, YBX1, YBX2, YBX3, YDJC, YEATS4, YES1, YIF1B, YIPF1, YIPF2, YIPF3, YIPF4, YIPF5, YIPF6,
YJU2, YJU2B, YKT6, YLPM1, YME1L1, YOD1, YPEL1, YPEL2, YPEL4, YPEL5, YRDC, YTHDC1, YTHDC2, YTHDF1, YTHDF2, YTHDF3, YWHAG, YWHAH, YWHAQ, YWHAZ, YY1, YY1AP1, Y_RNA, Z93930.2, Z94721.1,
Z95114.4, Z99572.1, Z99774.1, Z99943.1, ZBBX, ZBED11, ZBED3-AS1, ZBED4, ZBED5, ZBED5-AS1, ZBED8, ZBED8L, ZBTB1, ZBTB10, ZBTB11, ZBTB11-AS1, ZBTB12, ZBTB14, ZBTB16, ZBTB17, ZBTB18, ZBTB20, ZBTB20-AS4, ZBTB22, ZBTB25,
ZBTB26, ZBTB3, ZBTB33, ZBTB35, ZBTB37, ZBTB38, ZBTB39, ZBTB4, ZBTB40, ZBTB41, ZBTB43, ZBTB45, ZBTB48, ZBTB49, ZBTB5, ZBTB6, ZBTB7B, ZBTB7C, ZBTB8B, ZBTB9, ZC2HC1C, ZC3H10, ZC3H12A, ZC3H12C, ZC3H13,
ZC3H14, ZC3H15, ZC3H18, ZC3H3, ZC3H4, ZC3H6, ZC3H7A, ZC3H7B, ZC3H8, ZC3HC1, ZC4H2, ZCCHC10, ZCCHC12, ZCCHC14, ZCCHC17, ZCCHC2, ZCCHC24, ZCCHC4, ZCCHC7, ZCCHC8, ZCCHC9, ZDHHC1, ZDHHC12, ZDHHC13, ZDHHC16,
ZDHHC17, ZDHHC18, ZDHHC2, ZDHHC21, ZDHHC24, ZDHHC3, ZDHHC5, ZDHHC6, ZDHHC8, ZDHHC8BP, ZDHHC9, ZEB1, ZEB1-AS1, ZEB2, ZEB2-AS1, ZER1, ZFAND1, ZFAND2A, ZFAND2A-DT, ZFAND2B, ZFAND3, ZFAND3-DT, ZFAND4, ZFAND5, ZFAND6,
ZFAS1, ZFAT, ZFC3H1, ZFHX2, ZFHX3-AS1, ZFHX4, ZFP1, ZFP14, ZFP28, ZFP28-DT, ZFP30, ZFP36L1, ZFP37, ZFP41, ZFP62, ZFP64, ZFP69B, ZFP82, ZFP90, ZFP91, ZFPL1, ZFR, ZFTRAF1, ZFX, ZFX-AS1,
ZFYVE1, ZFYVE16, ZFYVE19, ZFYVE21, ZFYVE26, ZFYVE27, ZFYVE28, ZFYVE9, ZGPAT, ZGRF1, ZHX1, ZHX1-C8orf76, ZHX3, ZIC2, ZIK1, ZKSCAN1, ZKSCAN2, ZKSCAN3, ZKSCAN4, ZKSCAN5, ZKSCAN8, ZMAT1, ZMAT2, ZMAT3, ZMAT5,
ZMIZ1, ZMIZ1-AS1, ZMIZ2, ZMPSTE24, ZMYM1, ZMYM2, ZMYM3, ZMYM5, ZMYM6, ZMYND11, ZMYND12, ZMYND19, ZMYND8, ZNF10, ZNF106, ZNF107, ZNF112, ZNF12, ZNF133, ZNF134, ZNF136, ZNF138, ZNF140, ZNF141, ZNF142,
ZNF143, ZNF143-AS1, ZNF146, ZNF148, ZNF155, ZNF16, ZNF165, ZNF169, ZNF17, ZNF174, ZNF175, ZNF18, ZNF180, ZNF181, ZNF182, ZNF184, ZNF185, ZNF189, ZNF19, ZNF195, ZNF2, ZNF20, ZNF200, ZNF202, ZNF205,
ZNF207, ZNF211, ZNF212, ZNF213, ZNF213-AS1, ZNF215, ZNF217, ZNF219, ZNF22-AS1, ZNF221, ZNF222, ZNF223, ZNF224, ZNF225, ZNF225-AS1, ZNF226, ZNF227, ZNF229, ZNF23, ZNF230, ZNF230-DT, ZNF233, ZNF235, ZNF239, ZNF24,
ZNF248, ZNF25, ZNF25-DT, ZNF250, ZNF251, ZNF252P, ZNF254, ZNF256, ZNF26, ZNF260, ZNF263, ZNF264, ZNF266, ZNF267, ZNF268, ZNF271P, ZNF273, ZNF274, ZNF276, ZNF28, ZNF280B, ZNF280C, ZNF280D, ZNF281, ZNF282,
ZNF283, ZNF284, ZNF285, ZNF286A, ZNF286B, ZNF292, ZNF296, ZNF3, ZNF30, ZNF300, ZNF302, ZNF304, ZNF317, ZNF318, ZNF32, ZNF320, ZNF321P, ZNF322, ZNF326, ZNF329, ZNF331, ZNF333, ZNF334, ZNF335, ZNF337,
ZNF34, ZNF341, ZNF341-AS1, ZNF343, ZNF345, ZNF35, ZNF350, ZNF354A, ZNF354B, ZNF354C, ZNF358, ZNF362, ZNF365, ZNF37BP, ZNF383, ZNF384, ZNF385A, ZNF385B, ZNF385C, ZNF391, ZNF394, ZNF395, ZNF396, ZNF398, ZNF407,
ZNF407-AS1, ZNF408, ZNF410, ZNF416, ZNF417, ZNF419, ZNF420, ZNF425, ZNF426, ZNF426-DT, ZNF428, ZNF429, ZNF43, ZNF431, ZNF432, ZNF433-AS1, ZNF436, ZNF436-AS1, ZNF438, ZNF44, ZNF440, ZNF441, ZNF443, ZNF444, ZNF445,
ZNF446, ZNF449, ZNF45, ZNF451, ZNF460, ZNF460-AS1, ZNF461, ZNF462, ZNF470, ZNF470-DT, ZNF473, ZNF473-AS1, ZNF473CR, ZNF48, ZNF484, ZNF485, ZNF486, ZNF487, ZNF488, ZNF490, ZNF493, ZNF496, ZNF500, ZNF501, ZNF502,
ZNF503, ZNF503-AS2, ZNF507, ZNF511, ZNF511-PRAP1, ZNF512, ZNF513, ZNF514, ZNF516, ZNF516-DT, ZNF517, ZNF518A, ZNF519, ZNF521, ZNF524, ZNF526, ZNF527, ZNF528, ZNF528-AS1, ZNF529, ZNF529-AS1, ZNF530, ZNF540, ZNF543, ZNF544,
ZNF546, ZNF547, ZNF548, ZNF549, ZNF550, ZNF551, ZNF552, ZNF554, ZNF555, ZNF557, ZNF558, ZNF561, ZNF561-AS1, ZNF562, ZNF564, ZNF565, ZNF566, ZNF566-AS1, ZNF567, ZNF568, ZNF569, ZNF57, ZNF570, ZNF571, ZNF572,
ZNF574, ZNF575, ZNF577, ZNF579, ZNF580, ZNF581, ZNF582, ZNF582-DT, ZNF584, ZNF585A, ZNF585B, ZNF586, ZNF587, ZNF587B, ZNF589, ZNF592, ZNF593, ZNF594, ZNF594-DT, ZNF596, ZNF597, ZNF598, ZNF599, ZNF605, ZNF606,
ZNF606-AS1, ZNF607, ZNF608, ZNF609, ZNF610, ZNF611, ZNF613, ZNF614, ZNF615, ZNF616, ZNF619, ZNF620, ZNF622, ZNF623, ZNF624, ZNF625, ZNF627, ZNF628, ZNF629, ZNF638, ZNF639, ZNF641, ZNF644, ZNF646, ZNF649,
ZNF649-AS1, ZNF652, ZNF652-AS1, ZNF653, ZNF654, ZNF655, ZNF66, ZNF664, ZNF668, ZNF669, ZNF674, ZNF674-AS1, ZNF675, ZNF677, ZNF678, ZNF680, ZNF682, ZNF684, ZNF687, ZNF687-AS1, ZNF688, ZNF689, ZNF691, ZNF691-DT, ZNF692,
ZNF692-DT, ZNF696, ZNF697, ZNF699, ZNF7, ZNF70, ZNF701, ZNF703, ZNF704, ZNF706, ZNF709, ZNF71, ZNF710, ZNF711, ZNF713, ZNF714, ZNF718, ZNF721, ZNF724, ZNF726, ZNF738, ZNF74, ZNF740, ZNF746, ZNF747,
ZNF747-DT, ZNF749, ZNF75A, ZNF75D, ZNF76, ZNF764, ZNF766, ZNF767P, ZNF768, ZNF77, ZNF770, ZNF771, ZNF772, ZNF773, ZNF774, ZNF775, ZNF778, ZNF778-DT, ZNF780A, ZNF780B, ZNF782, ZNF784, ZNF786, ZNF787, ZNF789,
ZNF79, ZNF790, ZNF790-AS1, ZNF791, ZNF792, ZNF793, ZNF793-AS1, ZNF8, ZNF8-DT, ZNF8-ERVK3-1, ZNF800, ZNF805, ZNF81, ZNF821, ZNF827, ZNF829, ZNF83, ZNF833P, ZNF837, ZNF839, ZNF84, ZNF84-DT, ZNF843, ZNF85, ZNF850,
ZNF850-DT, ZNF852, ZNF853, ZNF862, ZNF865, ZNF875, ZNF878, ZNF879, ZNF880, ZNF891, ZNF892, ZNF91, ZNF92, ZNFX1, ZNG1A, ZNHIT1, ZNHIT2, ZNHIT3, ZNHIT6, ZNRD2, ZNRF1, ZNRF2, ZNRF3-AS1, ZP3, ZRANB2,
ZRANB2-DT, ZRANB3, ZSCAN12, ZSCAN16, ZSCAN16-AS1, ZSCAN18, ZSCAN2, ZSCAN20, ZSCAN21, ZSCAN22, ZSCAN23, ZSCAN25, ZSCAN26, ZSCAN30, ZSCAN32, ZSCAN5A, ZSCAN5A-AS1, ZSCAN9, ZSWIM1, ZSWIM2, ZSWIM3, ZSWIM4, ZSWIM6, ZSWIM7, ZSWIM8,
ZSWIM9, ZW10, ZWINT, ZXDC, ZYG11B, ZYX, ZZEF1, ZZZ3
